Organism: Mus musculus
Source: Mouse Genome Informatics, Mammalian Phenotype annotations of single-gene genotypes

Genes whose perturbation gives this phenotype (16):
- Adamts3 (ADAM metallopeptidase with thrombospondin type 1 motif 3): Adamts3<tm1b(KOMP)Wtsi>/Adamts3<tm1b(KOMP)Wtsi>
- Chst11 (carbohydrate sulfotransferase 11): Chst11<tm1a(KOMP)Wtsi>/Chst11<tm1a(KOMP)Wtsi>
- Chtop (chromatin target of PRMT1): Chtop<tm1a(EUCOMM)Wtsi>/Chtop<tm1a(EUCOMM)Wtsi>
- Cog6 (component of oligomeric golgi complex 6): Cog6<tm1a(EUCOMM)Wtsi>/Cog6<tm1a(EUCOMM)Wtsi>
- Coro1c (coronin, actin binding protein 1C): Coro1c<tm1a(KOMP)Wtsi>/Coro1c<tm1a(KOMP)Wtsi>
- Crim1 (cysteine rich transmembrane BMP regulator 1): Crim1<em1(IMPC)Wtsi>/Crim1<em1(IMPC)Wtsi>
- H13 (histocompatibility 13): H13<tm1b(KOMP)Wtsi>/H13<tm1b(KOMP)Wtsi>
- Ltap1 (lipid transport auxiliary protein 1): 4933434E20Rik<tm1a(EUCOMM)Wtsi>/4933434E20Rik<tm1a(EUCOMM)Wtsi>
- Morc2a (microrchidia 2A): Morc2a<em1(IMPC)Wtsi>/Morc2a<em1(IMPC)Wtsi>
- Pdzk1 (PDZ domain containing 1): Pdzk1<tm2b(EUCOMM)Wtsi>/Pdzk1<tm2b(EUCOMM)Wtsi>
- Polb (polymerase (DNA directed), beta): Polb<tm1a(KOMP)Wtsi>/Polb<tm1a(KOMP)Wtsi>
- Prmt7 (protein arginine N-methyltransferase 7): Prmt7<tm1a(EUCOMM)Wtsi>/Prmt7<tm1a(EUCOMM)Wtsi>
- Psph (phosphoserine phosphatase): Psph<tm1a(EUCOMM)Hmgu>/Psph<tm1a(EUCOMM)Hmgu>
- Rpgrip1l (Rpgrip1-like): Rpgrip1l<tm1a(EUCOMM)Wtsi>/Rpgrip1l<tm1a(EUCOMM)Wtsi>
- Setd5 (SET domain containing 5): Setd5<tm1a(EUCOMM)Wtsi>/Setd5<+>
- Trim45 (tripartite motif-containing 45): Trim45<tm1a(KOMP)Wtsi>/Trim45<tm1a(KOMP)Wtsi>

Phenotype: abnormal vitelline vein connection
aberrant or missing attachment of the paired veins that carry blood from the yolk sac back to the embryo
Identifier: MP:0013859
Synonyms: abnormal connection of vitelline vein
Parent terms: is a abnormal vitelline vein morphology
